ZNF485 (zinc finger protein 485)
Homo sapiens, ChEA3 tissue library, other lower GI

Content: genes co-expressed with the factor in samples of this tissue

Co-expressed genes (300):
MTERF1 RXYLT1 WDR89 PABPC5 ZNF883 ZNF404 RAB28 DTWD1 ERCC8 TMEM167A SPIN4 GCSH RFESD ZNF573 L3HYPDH KLRA1P NSUN3 RAB40A NBEAP3 ANKRD18EP TLCD4-RWDD3 HDX AASDHPPT ZNF852 ZNF137P
RP11-814E24.3 RAB18 ERLEC1P1 PMS1 BMS1P10 NPM1P37 SNX16 SLFN12 OSGEPL1 HDHD2 ZNF813 GABPB1 ROCK1 OBI1 RSL24D1 CBLL1 CHSY3 FGF10 ZNF816-ZNF321P IFT70A PGGT1B TAF1A UBE2Q2 LL22NC03-80A10.6 C2orf69
TEX21P WRN MAP9 C21orf91 CUL5 CIBAR1 C5orf34 ZNF569 ARL14EP ZNF763 CREB1 MOSMO LDHAL6FP ALG10 METTL18 ZNF322 CBR4 ZNF30 APIP ZNF256 RAB11FIP2 JRKL PDE6C FXR1 TMEM267
CTD-2104P17.1 RP11-160C18.2 POLE2 ZNF702P METTL15 ZFP69 ZNF717 ZNF17 ZBED5 ALG1L2 PCDHB4 G2E3 CTD-2062F14.2 EXOSC3 IFT70B L3MBTL3 ZNF727 RP5-1173I20.1 HNRNPA1L2 CHRFAM7A ZNF23 BBS12 ZNF140 SAMD3 RMDN2
DPY19L4 TRMT13 PFN1P2 RPS6KB1 LYPLAL1 OR2C3 CTD-2561J22.2 CTDSPL2 TYW3 RNF2 CATSPERE ZNF614 DONSON ZNF718 GPR135 ZNF721 B4GALT6 ALG10B BMS1P22 DENND6A ATG4C ZNF812P C18orf54 RP11-379B18.1 AC008914.1
AC074141.3 BEND6 FOXD4L5 KLRC4-KLRK1 SNAPC1 ORC5 GRPEL2 ZNF729 TMEM128 RP11-204M4.2 RP11-611L7.2 EIF3EP1 SLC68A2P ZNF816 GNA14 NOC3L ZNF519 RP13-210D15.8 HYCC2 FAM149B1 RAB6C-AS1 MFAP3 ZNF572 MCTS2 TRIM60P18
ANKRD6 CTB-16J4.1 SIKE1 TDRD6 MIS12 KIFAP3 AACSP1 CTD-2623N2.3 RPE ZNF195 SNAPC5 BNIP3P17 HNRNPU ZNF180 RP11-271K11.5 CCSAP NXT2 ZNF887P BRMS1L MZT1 RP11-562I5.1 PRKRA SAP30 RP4-800G7.3 MMAA
FAM120C ZNF781 ZNF28 YAP1 TMF1 PCDH19 CCDC82 ROCK1P1 C9orf153 TAS2R20 SPATA2P1 HMGB1 ZNF239 ZNF470 RP11-724O16.1 RP11-255H23.2 GNPNAT1 RLIG1 RP3-468K18.6 AC007000.10 ZNF14 RP11-606M12.1 NANP C4orf46 ZNF107
DPY19L2P1 DCD ZNF761 MTND5P28 DNAJB14 CLHC1 RRN3P1 POLR3F RAD50 RP11-504P24.3 ZNF197 FPGT-TNNI3K ZNF253 CEP152 ZRANB2 NRG4 NIPSNAP3B GAR1 RP11-219A15.1 RP11-562I5.2 ZNF354C PTEN ZNF726 RP11-586E1.1 ZBTB6
RP5-1021I20.4 ORC3 OOSP1P2 XX-CR54.1 SEPTIN14 UTS2B RP11-397J20.1 SET NFYB RP11-258C19.4 RP11-458F8.1 ZNF92 CCDC73 CCDC66 OSTCP1 FGFR1OP2 MICU3 ZFP2 RASGRP1 RP11-488L18.4 NSUN6 ZNF670 LLPH ZNF823 PLGLB1
SPCS3 CCDC91 ZNF708 RP11-678L1.1 ZNF568 ADSS2 ZBED8 CRIPT CLEC2B GPR137C PCNP PCDHB12 LHX4 SUPT3H SYT16 VDAC1P8 LRRC37A6P TMEM218 HOMER1 RP11-517P14.7 ZNF117 TEX30 RMP64 RP11-110I1.5 NR2C1
PHF6 SEPTIN7 ZDHHC20 RP11-390G14.1 IFT80 RP11-255H23.5 THNSL1 ZNF878 RP11-478C6.6 RP11-242D8.2 MED21 VN1R83P TRNT1 PAK3 RP11-64D22.1 EFCAB7 CCNJ MSANTD3-TMEFF1 RP11-382D8.3 RCHY1 CHRNA2 RP11-266K4.1 ZFP37 GTF2A1 BNIP3P39
